alpha-mannosidase activity
Rattus norvegicus, Gene Ontology annotations

Catalysis of the hydrolysis of terminal, non-reducing alpha-D-mannose residues in alpha-D-mannosides.

Identifier: GO:0004559
Parent terms: is a mannosidase activity
Child terms with annotated genes: glycoprotein endo-alpha-1,2-mannosidase activity (1); mannan endo-1,6-alpha-mannosidase activity (1); mannosyl-oligosaccharide mannosidase activity (10)
Aspect: molecular function
Evidence codes: IBA biological aspect of ancestor; IDA direct assay; IEA electronic annotation; IMP mutant phenotype; ISO sequence orthology

Genes annotated directly (7):
- Man2c1 (mannosidase, alpha, class 2C, member 1): enables, IDA PMID:2211613; IEA; IBA; ISO
- Manea (mannosidase, endo-alpha): enables, IDA PMID:9361017; IBA; IEA
- Man2a1 (mannosidase, alpha, class 2A, member 1): enables, IEA; IBA
- Man2a2 (mannosidase, alpha, class 2A, member 2): enables, IEA; IBA
- Man2b2 (mannosidase, alpha, class 2B, member 2): enables, IDA PMID:8110182; IEA; ISO
- Maneal (mannosidase, endo-alpha-like): enables, IEA
- Man2b1 (mannosidase, alpha, class 2B, member 1): enables, IDA PMID:8702598; IMP PMID:8717430; IEA; IBA; 1 more

Shown not to apply (1):
Edem1

Further genes annotated to more specific terms (7):
Man1b1, Man1a2, Edem3, Man1a1, Man1c1, Edem2, Edem1
